HFE145
Homo sapiens, Enrichr library Tissue Protein Expression from ProteomicsDB

Set type: proteins with high abundance in a cell line or tissue by mass spectrometry
Resource: https://www.proteomicsdb.org/

Genes (301):
A2ML1, ABCG5, ACYP1, ADGRG6, AFP, AGR3, ALDH3A1, AMOT, ANG, ANKRD30B, ANKRD31, ANXA10, ANXA2P2, AP1S2, AP2M1, AP4S1, APOBEC3C, AREG, ARRDC1, ASF1A, B3GNT1, B4GALT1, BARX1, BMP10, BMP4,
C1QTNF12, C1QTNF3, C1R, C2CD2L, C5orf52, CADM4, CALB2, CANT1, CCDC57, CCDC80, CCK, CCN1, CCN3, CDH17, CDH3, CEACAM5, CEACAM6, CES2, CGN, CHD7, CHI3L1, CIB1, CLEC11A, CLIC3, CLSTN1,
CLSTN3, CMKLR2, CNRIP1, COG4, COIL, COL12A1, COL7A1, COL9A3, CSF1, CSRNP3, CST1, CTH, CXCL16, DCPH1, DDC, DIP2B, DKK3, DNAJB3P, DPP9, DSC2, DYNC2H1, EBF2, EBPL, ECM1, EFNA1,
EHBP1L1, EIF4G3, EMILIN1, EML5, ERBB2, EXT1, F5, FABP1, FABP2, FAM120C, FAM43B, FASTKD3, FAT1, FBLN2, FCSK, FGF19, FGFBP1, FGFR2, FHIP1A, FLYWCH2, FUCA2, GAL, GALNT6, GAR1, GAS6,
GCHFR, GDA, GINS1, GINS2, GPC1, GPC6, GPR39, GRID2, GUCY2D, HDGFL2, HEATR4, HGFAC, HMGN2, HMGN3, HSPA1L, HTRA1, IDS, IFNA8, IGFBP1, IGFBP4, IGFBP6, IL1RN, IL31RA, IL6, INHBA,
INPP1, INPP4B, INS, IPO11, ITIH3, ITIH5, IVL, JAG1, KDELR3, KLK10, KLK11, KLK14, KLK6, KLK7, KRT20, LAMA3, LAMA4, LAMB3, LAMB4, LAMC2, LDLR, LFNG, LGALS2, LGALS4, LINC00471,
LOXL2, LOXL3, LPIN3, LSR, MAGEC1, MANBA, MAPDA, MATN2, MCFD2, MDK, MET, MGAT5, MIA, MIEN1, MMP1, MMP2, MMP3, MON2, MPHOSPH10, MSLN, MTHFSD, N4BP1, NBL1, NCS1, NECTIN1,
NEO1, NEURL4, NID1, NMU, NOL7, NOS2, NPNT, NT5DC3, OGFOD1, OMA1, OR5AC2, OR6N2, OSBPL10, OTOG, P3H2, PARM1, PCDH1, PCID2, PCOLCE, PCSK9, PDE1C, PFKFB2, PLAT, PLAU, PLCH1,
PLIN4, PLRG1, POLE, POLR2G, POLR2I, POMP, PPIL3, PPP1R1B, PPP1R27, PPP1R8, PPP3CB, PRAME, PROC, PRPF39, PRSS2, PRSS22, PRSS23, PSMG4, PTPRU, PTS, PTX3, QPCT, RAB40C, RALGAPA1, RARRES2,
RBX1, REG4, RGMB, RIN1, RNASE1, RNASE4, RPP14, RPUSD2, RRP9, SALL4, SDC4, SDCBP2, SEMA3A, SEMA3C, SEMA7A, SERPINA10, SERPINB2, SERPINB8, SERPINE1, SERPINE2, SERPINI1, SH3BGRL2, SLC16A1, SLC28A2, SLC48A1,
SPATA1, SPINT1, SPMIP2, SPOCK1, SRSF10, ST6GALNAC1, STC1, STC2, SUPT4H1, TAF10, TBCEL, TBPL1, TCN2, TDRD7, TFF3, TFPI, TGFB2, THBS2, TIMP2, TINAGL1, TMEM63A, TNFRSF11B, TNFRSF12A, TNPO3, TRA2A,
TRBC2, TRHDE, TRIM35, TRIM5, TUBA4B, TUBB2B, TWSG1, UBE2T, UBR7, UHRF1, ULBP2, VASN, VIL1, VNN1, VPREB1, VWA1, VWA2, WDR12, WDR19, XPO4, XPO5, XPOT, ZFP82, ZNF208, ZNF430,
ZNF670
